Organism: Candida parapsilosis CDC317
Source: Gene Ontology annotations
Aspect: molecular function
Evidence codes: IEA electronic annotation

Genes annotated directly (1):
- CPAR2_407450 (ubiquitin-specific protease): enables, IEA

Further genes annotated to more specific terms (5):
- CPAR2_108180 (putative ubiquitin-specific protease)
- CPAR2_205130 (ubiquitin-specific protease)
- CPAR2_406770 (uncharacterized protein)
- UBP13 (ubiquitin-specific protease)
- YUH2 (Yuh2p)

GO term: deubiquitinase activity
An isopeptidase activity that cleaves ubiquitin from a target protein to which it is conjugated.
Identifier: GO:0101005
Synonyms: ubiquitinyl hydrolase activity
Parent terms: is a ubiquitin-like protein peptidase activity
Child terms with annotated genes: cysteine-type deubiquitinase activity (3); K63-linked deubiquitinase activity (1); metal-dependent deubiquitinase activity (2)
